Organism: Homo sapiens
Source: Enrichr library Rummagene transcription factors
Set type: gene sets mined from supplementary tables of open-access papers
Resource: https://rummagene.com/

Genes (1278):
AADAT, ABCA13, ABCB1, ABCC1, ABCC3, ABI3, ABO, ABR, ACOXL, ACP3, ACR, ACSL1, ACSM1, ACSM3, ACVRL1, ADA, ADAM22, ADAM23, ADAMTS14, ADAMTS2, ADAMTS3, ADAMTS5, ADAMTSL2, ADAP1, ADAP2,
ADARB2, ADCY6, ADCY9, ADGRA2, ADGRA3, ADGRD1, ADGRG6, ADGRL2, ADGRL3, ADM, ADRA2A, AEBP1, AFAP1L1, AFDN, AFF2, AGTRAP, AHNAK, AHR, AIF1L, AIM2, AKR1C1, AKR1C2, AKR1C3, AKR1C4, AKT3,
ALDH2, ALDH3A2, ALDH5A1, ALDH7A1, ALOX5AP, ALS2, AMN, AMOT, ANGPT1, ANKRD33B, ANKRD63, ANXA2, ANXA2P2, ANXA5, AOAH, AP1S2, AP1S3, AP5B1, APBB1, APOA2, APP, AQP9, AR, ARAP3, AREG,
ARHGAP23, ARHGAP26, ARHGAP31, ARHGAP5, ARHGEF10L, ARHGEF11, ARHGEF17, ARL4C, ARPP21, ARSG, ARTN, ARVCF, ASB2, ASB9, ASGR1, ASGR2, ASPHD2, ATP1B1, ATP7B, AVPR1A, AVPR1B, B3GALNT1, B3GNT7, B4GALT6, BAALC,
BAG3, BASP1, BATF2, BCAT1, BCL11A, BCL2L10, BCL2L11, BCL6, BCR, BEND5, BEST1, BIVM, BMAL1, BMP2, BMP3, BMP8A, BMP8B, BMPR1A, BSPRY, BST1, C1QA, C1QB, C1QC, C1QTNF3, C1QTNF4,
C2, C3, C5AR1, CABLES1, CACNA1C, CACNA1H, CACNA2D3, CACNA2D4, CACNB1, CADM1, CALN1, CAMK1, CAMK2D, CAPG, CAPN11, CAPN2, CAPN5, CARD14, CARMIL2, CASP1, CASP6, CAST, CAV2, CAVIN1, CAVIN3,
CBFA2T3, CBX2, CC2D2A, CCDC102A, CCDC169, CCDC170, CCDC171, CCDC188, CCL15, CCL18, CCL2, CCL20, CCL22, CCL23, CCL3, CCL3L1, CCL3L3, CCL4, CCL4L1, CCL4L2, CCND2, CCR1, CCR2, CCR5, CD101,
CD14, CD163, CD180, CD1D, CD200, CD244, CD276, CD300C, CD300E, CD300LB, CD34, CD36, CD4, CD69, CD70, CD74, CD86, CD93, CD96, CDA, CDC42EP1, CDC42EP3, CDCA7, CDCA7L, CDH23,
CDH9, CDK14, CDK15, CDK20, CDK6, CDKN1A, CDKN1C, CDKN2A, CDKN2B, CEBPB, CECR2, CEL, CELSR1, CELSR2, CEP70, CES1, CES1P1, CES4A, CFP, CGNL1, CHCHD10, CHD7, CHST15, CILP2, CKAP4,
CLCN1, CLCN5, CLDN10, CLDN23, CLEC10A, CLEC14A, CLEC4A, CLEC4E, CLEC7A, CLIP3, CLSTN2, CMBL, CNKSR3, CNRIP1, COL14A1, COL24A1, COL8A2, COL9A2, COPZ2, COTL1, CPA3, CPEB2, CPM, CPNE8, CPQ,
CPVL, CPXM1, CRACD, CREB5, CRHBP, CRIM1, CRIP1, CRIP3, CRISPLD1, CRTAM, CRYBG3, CRYGD, CSPG4, CST3, CSTA, CTSB, CTSD, CTSH, CTSL, CTSS, CTSV, CTSZ, CUEDC1, CX3CR1, CXCL1,
CXCL10, CXCL16, CXCL2, CXCL3, CXCR2, CXXC5, CYB5R2, CYBB, CYP1B1, CYP27A1, CYP2E1, CYP4F11, CYP4F12, CYP4F2, CYP4F3, CYRIA, CYSTM1, CYTH4, CYTL1, DAAM2, DACT3, DAPK1, DCBLD1, DENND11, DEPDC7,
DEPTOR, DES, DGAT2, DHRS9, DIPK1B, DKK2, DLC1, DLK1, DLX4, DNAJB5, DNAJC5B, DNM1, DNMT3B, DNTT, DOC2A, DOCK10, DOK2, DOK4, DPP10, DPY19L2, DPY19L2P1, DPY19L2P2, DPYSL2, DSE, DTNA,
DTX4, DUSP14, DYRK3, DYTN, EBPL, EEF1A2, EFHC2, EGFL7, EGR2, EHD2, EHD3, EHD4, ELANE, ELOVL3, EMID1, ENPP3, EPB41L3, EPCAM, EPDR1, EPHB3, EPS8L1, EPX, ERG, ERVFRD-1, EVI2A,
EVI5, EVPL, EXT1, F12, F2R, F2RL1, FAM107B, FAM110B, FAM124B, FAM131B, FAM151B, FAM171A1, FAM20C, FAM227A, FANK1, FBP1, FCER1A, FCER1G, FCER2, FCGR1A, FCGR1BP, FCGR2A, FCGR2B, FCGR2C, FCGRT,
FCN1, FCN2, FEZ1, FFAR2, FGD2, FGD4, FGF17, FGL2, FGR, FLT4, FLVCR2, FN1, FNBP1L, FOLR2, FOLR3, FPR1, FRAT1, FSCN1, FSIP2, FUCA1, FUT1, FXYD6, FXYD6P3, FZD2, FZD8,
G0S2, GAA, GABBR1, GABRA4, GADD45B, GALM, GALNT14, GAS2L3, GASK1B, GATA2, GFI1B, GGT5, GIMAP4, GIPC3, GIPR, GLDN, GLT1D1, GNA14, GNA15, GNAI1, GNG7, GNGT2, GPA33, GPBAR1, GPC2,
GPC6, GPNMB, GPR12, GPR132, GPR137B, GPR174, GPR35, GPR84, GPR85, GPRIN1, GPSM1, GRAMD1B, GRB10, GRIK5, GRIN2D, GRN, GSDME, GUCY1A1, GUCY1B1, GUCY2C, GYPC, H2AC25, H2AJ, HACD1, HCAR2,
HCAR3, HCK, HDAC9, HDC, HEG1, HELZ2, HES1, HEXB, HGF, HHIP, HHIPL1, HIVEP3, HK3, HLA-DMB, HLA-DQA1, HLA-DQA2, HLA-DQB1, HLA-DQB2, HLA-DRA, HLA-DRB1, HLA-DRB3, HLA-DRB4, HLA-DRB5, HMOX1, HMX2,
HMX3, HNMT, HNRNPLL, HOPX, HOXA10, HOXA11, HOXA2, HOXA3, HOXA4, HOXA5, HOXA6, HOXA7, HOXA9, HOXB5, HOXB6, HOXB7, HPGD, HPGDS, HRC, HRH1, HRH2, HSD11B1, HSPG2, HTATIP2, HTR7,
HVCN1, ICAM5, IER3, IFI30, IFITM10, IFNGR2, IGF1R, IGF2R, IGFBP2, IGLL1, IGLL5, IGSF6, IKZF2, IL10RA, IL12RB1, IL13RA1, IL17RA, IL17RE, IL1RN, IL22RA2, IL31RA, IL33R, IL4I1, IL5RA, INAVA,
INKA1, IPCEF1, IQSEC2, IQSEC3, IRAK1BP1, IRF8, IRGM, IRX1, ISYNA1, ITGA6, ITGA7, ITGA9, ITGAL, ITGAM, ITGAX, ITGB2, ITGB7, ITGB8, ITM2A, ITM2C, ITPR2, JAML, JAZF1, JUP, KANK1,
KAZN, KCNA3, KCNC3, KCNE1, KCNE5, KCNH2, KCNH3, KCNH8, KCNJ2, KCNK10, KCNK6, KCNMB1, KCNN2, KCNQ1, KCNQ5, KCTD12, KCTD17, KDM5B, KEL, KIAA1549, KIF16B, KIF1C, KIF26B, KIF7, KIT,
KLF4, KLHL13, KLHL23, KLHL30, KLHL33, KLK1, KLRG2, KRT17, KRT18, KRT23, KYNU, LAMA5, LAMB2, LAMB3, LAMP5, LAPTM4B, LDLR, LDLRAD3, LFNG, LGALS1, LGALS2, LGALS3, LGSN, LHFPL2, LHX6,
LILRA1, LILRA2, LILRA3, LILRA4, LILRA5, LILRA6, LILRB1, LILRB2, LILRB5, LMNA, LMX1B, LONRF3, LOX, LOXL4, LPAR3, LPL, LPO, LRG1, LRP1, LRP12, LRP4, LRP5, LRP6, LRRC25, LRRK2,
LSP1, LST1, LTBP1, LY86, LY96, LYNX1, LYNX1-SLURP2, LYST, LYZ, MACC1, MACIR, MACROH2A2, MAFB, MAMDC2, MAN1A1, MAN1C1, MAP1A, MAP1LC3A, MAP7, MAPK12, MARCHF1, MARCHF9, MARCKS, MARCO, MAST4,
MCEMP1, MCF2L, MCOLN2, MCTP2, MDFI, MDGA1, MDK, ME3, MED12L, MEFV, MEGF6, MEIS1, MEST, METRNL, MEX3B, MFAP4, MFSD2A, MFSD2B, MGST1, MICAL1, MICOS10-NBL1, MICU3, MILR1, MLC1, MLLT11,
MMP17, MMP19, MMP2, MMP28, MN1, MNMIP1, MOCS1, MORC4, MPEG1, MPL, MPO, MPP7, MPPED2, MPV17L, MPZL2, MRAS, MROH7, MS4A14, MS4A2, MS4A4A, MS4A4E, MS4A6A, MS4A6E, MS4A7, MSI2,
MSR1, MT1X, MT2A, MTARC1, MTMR11, MTSS2, MTURN, MVP, MX1, MX2, MYBPH, MYCL, MYCLP1, MYCN, MYO18B, MYO1C, MYO1E, MYO5C, MYO7A, MYOF, MYOZ3, NAALADL2, NACC2, NAGA, NAIP,
NAMPT, NBL1, NCAM1, NCAM2, NCF1, NCF1B, NCF1C, NCF2, NCOA7, NDRG2, NDST3, NECTIN4, NEDD4, NEDD9, NEK5, NEUROG3, NFAM1, NHS, NHSL2, NHSL3, NIBAN2, NID1, NINJ1, NKX2-3, NKX3-1,
NLRC3, NLRC4, NLRP12, NMUR1, NOD2, NOG, NOS3, NPM2, NPR3, NPW, NR5A1, NRBP2, NRG4, NRGN, NT5M, NTN1, NTNG1, NTNG2, NTRK1, NUAK2, NUDT14, OAS1, OASL, OBSL1, ODAD3,
OLFML2A, ONECUT2, OPLAH, OR10Z1, OR2L13, OR2L2, OR2L3, OR2L5, OR2L8, OR2T12, OR2T33, OR2T8, OR2W3, OSBPL3, OTOA, OTOF, P2RX5, P2RX7, P2RY1, P2RY2, P2RY6, PADI2, PADI6, PAK1, PALD1,
PALLD, PALM, PBX3, PCDHB14, PCDHGA6, PCDHGB8P, PCSK5, PDE1B, PDE3A, PDE4A, PDE6B, PDGFC, PDK4, PDZD7, PDZD8, PECAM1, PECR, PELI3, PENK, PFKFB4, PGBD1, PGBD2, PHACTR3, PHLDA1, PHLDA2,
PI4K2A, PID1, PILRB, PKD2, PKIB, PLA2G2C, PLA2G2D, PLA2G2F, PLAAT3, PLAGL1, PLAUR, PLBD1, PLCB1, PLCD1, PLCH1, PLD2, PLD3, PLD4, PLEC, PLEKHA5, PLEKHH1, PLIN5, PLPPR2, PLXNB1, PMM1,
PNOC, PNPLA1, POGLUT2, POPDC1, POU2F2, POU4F1, PPARD, PPARG, PPARGC1A, PPBP, PPFIA4, PPFIBP2, PPM1H, PPM1M, PPP1R27, PPT2, PRDM11, PRDM5, PRELID2, PRKCA, PRKCD, PRKCQ, PRKG2, PRLR, PRODH,
PROM1, PROSER2, PRR15, PRR16, PRRT4, PRSS57, PSAP, PSD2, PSRC1, PTAFR, PTGDR2, PTH2R, PTK6, PTK7, PTPN14, PTPRD, PTPRJ, PTPRN2, PTPRO, PTPRU, PTX4, QPRT, RAB11FIP1, RAB11FIP5, RAB31,
RAB39A, RAB7B, RAMP1, RASSF4, RAVER2, RBM47, RBPMS, RCN3, RECK, RELL2, RET, REXO5, RGL3, RHBDF2, RHOBTB3, RHOH, RHOU, RIN1, RIN2, RMDN2, ROBO4, RSPH1, RTKN, RTL8A, RTL8B,
RTL8C, RTN1, RTN4R, RUBCNL, RUFY4, RXFP2, RXRA, RYR3, S100A10, S100A11, S100A4, S100A6, S100A8, S100A9, S100Z, S1PR3, SACK1H, SAMD11, SAMHD1, SAPCD2, SASH1, SATB2, SCARA5, SCIMP, SCML2,
SCN4B, SCPEP1, SCUBE1, SDC2, SDC3, SDC4, SDK2, SECTM1, SEL1L2, SEL1L3, SELENOP, SEMA4A, SEMA6B, SEPTIN10, SEPTIN11, SERINC2, SERPINB2, SERPINB8, SERPING1, SERPINI2, SETD7, SEZ6L, SGCB, SGMS2, SGSH,
SH2B2, SH3BP5, SHANK3, SHD, SHF, SHISA4, SHROOM1, SHTN1, SIGLEC1, SIGLEC10, SIGLEC11, SIGLEC16, SIGLEC24P, SIGLECL1, SIMC1, SIRPA, SIRPB1, SIRPD, SIRPG, SKIDA1, SLA2, SLAMF9, SLC10A5, SLC11A1, SLC12A2,
SLC12A8, SLC12A9, SLC15A3, SLC16A3, SLC16A6, SLC17A9, SLC18A2, SLC22A15, SLC24A3, SLC25A29, SLC26A11, SLC27A2, SLC27A6, SLC2A6, SLC2A9, SLC35G1, SLC35G2, SLC37A2, SLC43A2, SLC44A1, SLC45A3, SLC46A2, SLC47A1, SLC47A2, SLC4A3,
SLC52A3, SLC67A1, SLC6A12, SLC7A7, SLC8A1, SLC8A3, SLC9A7, SLCO5A1, SLIT1, SLITRK4, SMAD1, SMARCD3, SMCO4, SMIM24, SMO, SMPDL3A, SNPH, SNX10, SNX21, SNX24, SORCS1, SORCS2, SORT1, SOWAHC, SOX4,
SOX5, SPACA9, SPARC, SPATS2L, SPINT1, SPIRE1, SPNS2, SPOCK1, SPOCK3, SPR, SPRY1, SPRY2, SPTA1, SPTBN2, SPTLC3, SRGAP1, SRGAP2, SRSF12, SSBP2, ST14, ST18, STAM, STAP1, STARD9, STEAP4,
STK32B, STMN3, STON2, STX11, STX1A, STXBP5, STYXL2, SUCLG2, SUCNR1, SULF2, SULT1C3, SULT1C4, SV2A, SVOPL, SYCP2, SYT17, SYT3, TAL1, TASL, TBC1D12, TBC1D16, TBC1D8, TBC1D9, TBXA2R, TCF23,
TDRD7, TENM4, TESPA1, TEX9, TFDP2, TFEB, TFPI, TGFB1I1, TGFBI, TGM5, THBD, THBS1, THBS4, THSD7A, TIE1, TIFAB, TIGAR, TKTL1, TLDC2, TLE6, TLR4, TLR5, TLR7, TLR8, TM4SF1,
TMEM121B, TMEM132A, TMEM150B, TMEM17, TMEM170B, TMEM176A, TMEM176B, TMEM178A, TMEM220, TMEM255A, TMEM278, TMEM38A, TMEM44, TMEM63C, TMEM64, TMTC1, TNF, TNFAIP2, TNFRSF19, TNFRSF1B, TNFRSF21, TNFRSF9, TNFSF10, TNFSF12, TNFSF12-TNFSF13,
TNFSF13B, TNFSF14, TNFSF15, TNFSF9, TNNI2, TNNT1, TNNT3, TNS3, TOX, TOX2, TP53I11, TP53INP2, TPPP3, TPRG1, TPSAB1, TPSB2, TRAF5, TREM1, TRH, TRIM58, TRIM6, TRIM7, TRIM71, TRPM4, TRPV4,
TSC22D1, TSHZ3, TSKS, TSPAN13, TSPAN7, TSPO, TTC23, TTC24, TTC7B, TTC9, TTLL10, TTLL6, TUBA4A, TXNRD3, TYMP, TYROBP, UBXN10, UBXN11, UGGT2, UGT2B10, UGT2B11, UGT2B15, UGT2B17, UGT2B28, UGT2B4,
UGT2B7, UGT3A1, UGT3A2, ULBP1, ULBP2, ULBP3, UMODL1, UNC119, UNC5A, UNC5C, UNC93B1, UPB1, UPK3A, UPP1, UTF1, VANGL2, VAT1L, VAV2, VCAN, VDR, VLDLR, VNN1, VPREB1, VSIG2, VSIR,
WARS1, WASF1, WDR31, WDR49, WFDC1, WIPF3, WNT10B, WNT6, WSCD1, WT1, WWC1, YES1, ZBED3, ZBTB16, ZBTB46, ZBTB8A, ZC3H12C, ZC3HAV1L, ZCCHC12, ZCCHC18, ZCCHC24, ZEB1, ZFP30, ZFP36, ZFTA,
ZG16B, ZKSCAN7, ZMYND15, ZNF112, ZNF329, ZNF382, ZNF385A, ZNF385C, ZNF471, ZNF486, ZNF496, ZNF503, ZNF506, ZNF532, ZNF608, ZNF667, ZNF679, ZNF703, ZNF704, ZNF711, ZNF722, ZNF735, ZNF804A, ZNF827, ZNF852,
ZNF880, ZNRF1, ZSCAN18

Gene set: PMC9894241-pnas.2211429119.sd05.xlsx-G6 REST-Dataset S6 Differentially Expressed Genes In G1-G8 REST
Study: PMC9894241
